Organism: Homo sapiens
Source: Harmonizome dataset CCLE Cell Line Gene Expression Profiles
Set type: cell line
Association: gene-cell line associations by differential expression of gene across cell lines
Measurement: gene expression by microarray

High expression (455):
DOK5, SLC35E4, LMNB2, SERPINB7, DCAF5, RBFOX2, ABCC9, VPS9D1, DLG4, IGSF9B, REST, CEMP1, MTLN, RNF7, HMGXB4, MINAR1, EIF2S1, FAHD2A, PLCB3, NPTX1, MIRLET7BHG, ZBTB47, TCF19, MYH9, KIAA1549L,
YWHAH, TSR3, MICAL3, OXSR1, ZC3H7B, ANKRD11, RHBDD3, CADPS, ZNF668, PIEZO1, PPP2CB, FOXF2, CPNE7, HCRTR2, THOC6, TMEM43, FBXL19-AS1, GABBR2, FOXG1, WNT7B, ZNF385D, MMP3, AMER1, PRSS53, HS3ST2,
E4F1, KCNMA1, TEDC1, GSG1L, DNAJC13, PLIN3, STUB1, STOML1, TNPO2, MARCHF4, CIT, CTRB2, TNK2, SGCE, TSSC4, FOXJ2, NAT16, FIBP, ZFAND2B, CSPG4, GABRQ, PEF1, KHDC3L, PIGK, PAQR4,
KLC1, ZFP91, RELCH, VTI1B, CSNK1G2, LDB2, GDF5, KLHL21, IFT38, MEX3D, EIF5, CRYBB2P1, ZNF575, ISY1, CFAP65, ZHX3, PSMD9, NOP56, DHX38, CSDC2, IL1RN, MAP7D1, SETD2, BFAR, ADCY8,
KCTD17, DIRAS3, VEGFC, PCNT, PSMD2, DRC5, GNAT1, MRGPRF, AP3D1, HAS2, TRAPPC5, PARP3, CCL26, TCF25, ZGLP1, PSMC3, NDP, AMFR, GSPT1, PPY2P, PES1, CCN4, SYNGAP1, TRMT61A, BEND6,
SAP30, PDGFRA, PIGQ, KIF7, ITIH1, TREX2, NTNG1, VAPB, GDF2, SPACA4, C8orf74, FAM131A, PITHD1, ATXN1L, EPG5, MMP16, SAC3D1, KDR, LYZL4, RBX1, RBMS1, CREBBP, ZDHHC8, ADAT1, NCAM1,
LINC01550, DVL1, GEM, SLC9A5, IGHV4-34, CAMKK1, PRRT2, LHX5, LINC01551, CNIH2, PLEKHM2, GTPBP6, SERINC3, ERH, GLTPD2, PNMA1, ZRANB2-AS1, GTSE1, POLR3H, TMED8, AHNAK, BABAM1, SKI, ACIN1, TUB,
RTL9, PMM1, ANKRD24, FIP1L1, QKI, TTC28-AS1, UTP20, KLF6, TMEM132B, LYG1, LOC100507353, SBSN, DPF1, DENND5A, NTAN1, CD2BP2, BDKRB1, TEDC2, MGAT5B, NIPAL3, EVI5L, POU5F1P4, CELSR3, RHOT2, NCAPH2,
IQCF1, AA06, CTRC, MRPL28, STX1B, GNA11, ZBTB17, CCDC50, C20orf181, ZDHHC15, LOC285095, SMG9, GNB3, PCOLCE2, MEAK7, DPT, RAB11FIP5, DAB1, CYP26B1, COA8, PRR11, GUCD1, MUL1, PIGY, TEF,
ARC, ANKRD13A, RDH11, IGHV3-7, TWF2, APCDD1L, GOLIM4, SMTNL1, PCDHA5, AOX1, IGLV9-49, WDR6, H1-1, ZNF747, RPLP2, LSG1, HCFC2, PRR34, EFS, NOS2, TANC2, CHTF18, SFTPC, TTPAL, PRELID3A,
CINP, D2HGDH, DZIP1L, CNPY4, ICMT, SH2D5, LOC100505942, RRAGA, TBC1D23, WDFY2, SLC5A3, AMDHD2, TPGS1, SH2B1, ROM1, NEUROG1, SPEG, UMPS, RTEL1-TNFRSF6B, LURAP1, ZCWPW1, UQCC4, CCDC134, ARMC5, RIN1,
TOMM22, CEP89, BMERB1, NANOS2, MRPS6, HDGFL2, DDX24, HIRIP3, SNX5, USP7, CSMD2, BPIFA3, MCM5, MEG3, C11orf96, CCDC137, MED6, MAPK11, MAP3K6, JAM2, CDC37, NANOS3, POLR2L, ATR, GADD45GIP1,
KCNIP3, ROCK1, CRY2, ILF3, YJU2, GATB, CDK9, MYH13, CEP170B, OAZ1, LOC100133039, MTHFSD, XPO6, AP1S1, NEDD4, TNC, SPOCD1, JUN, SCRN1, USP47, TPMT, EXOSC6, TAF7L, CHRNA4, CEP250,
TSPAN5, WDR5, TMX3, FPGS, TMEM9B, H2AC4, VRTN, DHDDS, CAMK2N1, AGA, TMEM179B, MSANTD3, MT4, LAMTOR1, CLCN6, MIDN, EPN2, ATP8B2, RRAS2, GJC2, KRABD1, HTR2A, EIF4ENIF1, GNRH2, EPN1,
SENP3, FLYWCH2, NAP1L3, LMLN, H2BC17, FBXL12, SLC14A1, ZBED1, PSME3IP1, LHB, CSKMT, ASAP1-IT1, TMEM109, RTF2, WDR90, UBE2J2, RNH1, WDR46, FAM168B, TRIP6, LOC653160, C11orf68, YWHAB, SEMA6D, ZNF408,
PDCD1, NPPA, RTL6, SEMA7A, EMD, C1orf94, EML1, AMIGO3, GABRA3, POFUT2, BDNF, CASKIN2, BTBD6, EPCIP, BRD4, C14orf132, LCAT, COMMD9, SOHLH1, PRSS36, CACNA1A, SLC9A8, SNPH, GRK1, POMT2,
SLC25A41, C22orf46P, LRRC45, CDCA4, FBXL16, USP22, HCFC1R1, GRM5, TMEM151A, SCG5, MED15, FLJ40288, DYNLL1, TNRC6A, RANBP1, BCL11B, ATG14, PHOX2A, SSC5D, CACNA1G, MAPK12, AFG3L1P, HAPSTR1, PXYLP1, E2F7,
SPPL2C, GNG12, APMAP, MAP4, YES1, NCOR2, C19orf44, EIF4G1, ELL, PLRG1, WDFY1, FBXL9P, BCAN, FANCA, AMH, CTDNEP1, AVPR1B, LSAMP, TLX2, SPTBN4, UBFD1, MECR, HOXD10, C1QTNF2, LIN7B,
PLEKHN1, PIANP, UQCR10, VWA7, ADCK1

Low expression (471):
LINC01558, HTR1E, CCDC71L, LOC100506122, HEMK2, ADIPOR1, DIRC1, KLHL26, SVIL, ERC2, SERPINA2, LOC692247, LINC00052, GNRHR, YIPF4, FAM162B, TRMT61B, ISX, C1orf56, LOC286149, TMEM125, SLC34A2, DCT, PLA2G3, ASIC3,
ZNF717, JTB, RPL13AP17, TRIM67, PCDHB4, RNF32, GDAP2, THYN1, RWDD2B, EXOC6, ADH1A, PPM1B, CCDC125, MRS2, CNGA1, KBTBD3, C17orf67, CATSPER1, TXK, CACNA2D4, NOP14-AS1, CADM2, ZSCAN16, C5orf58, FAM222B,
RASGEF1B, ELSPBP1, LOC644794, C12orf60, BANK1, SYCP3, GFRA1, PRMT5-AS1, ASXL2, PNPLA4, RGMA, TDRKH, ZPBP2, SLCO2A1, CERS3, ELF2, ATP5MC3, OR6A2, NDUFA2, HELB, LRRC57, SERPINA3, CLEC12B, SPAG17, OR8B8,
TCHH, GFI1, NDUFC1, LOC100130700, MRPL33, CALCOCO1, RFPL2, LOC728024, SHROOM1, MLXIP, LOC100132735, RNF144B, DNAJC9-AS1, MACROD2, VWA5A, CPEB3, MIF4GD, ZYG11A, IGSF3, ANKRD16, SLC17A8, OR1D2, AFTPH, VRK2, SEMA4D,
LOC100505609, ETV3, CXCL13, SDHC, TEX41, KRTAP4-12, HNF1B, NYNRIN, SEMA4G, ARL8A, TRAV39, MFSD6, LYSMD1, PREX2, PNPLA1, LOC284933, C2CD5, ENPP3, CER1, PRSS54, HOXD1, EML2, PAK4, CAMKMT, TMEM14C,
MYOC, FOLR2, ZDHHC11, ADAR, SSMEM1, OR51B5, C1D, ZKSCAN8, LOC100506125, TRAPPC1, TPD52, CASP10, GLYAT, MS4A3, AP3M1, C9orf57, SPACA1, SH3GLB2, KRTAP4-1, P2RX6, TRMT9B, GDE1, PHF10, ZFP2, PMCHL1,
EFHC2, LOC100131655, CETP, SLC29A2, SVIP, PARD6B, OR1A2, FBXW11, LOC100506999, DCP2, PLEK2, STPG2, OR6W1P, CSNK1G2-AS1, GGACT, PGLYRP4, EMILIN3, KDM5C, COG3, REM2, PIGF, CFLAR-AS1, DMRT2, OMA1, LOC113230,
ZDHHC21, TMCO6, IL17A, PEX19, MAK, RAB11FIP1, MXD1, KRT82, SLC4A2, ANKRD49, USP28, SLC30A6, GPRC6A, YWHAE, SPAG6, ZBTB49, SF3B6, UMODL1, RUFY1, DUOX2, EIF4E2, KCNK9, OR5E1P, PARS2, DEUP1,
TAAR2, MMP13, RPRD2, ELMOD2, ISG20L2, PLEKHB1, GPI, CCDC148, CNOT6L, LOC100507250, CDC20B, CNNM1, ZNF169, RBM26-AS1, BLTP3A, CREG1, BPNT1, CHD7, SPAST, CNOT3, IFNE, LARP1B, LOC100506071, SLC7A13, RETREG3,
LOC100507217, YBX2, MNX1, NPHS2, CIRBP-AS1, VNN2, AP2A1, STAG3, PRCD, RFX5, RNF32-DT, LINC00525, GPATCH11, SULT1C2, TRIM45, OXSM, PIH1D2, CBLL2, LOC286190, PIK3CD-AS1, LAMP3, CELSR2, IDH1-AS1, COG2, SPATA16,
PGM2, SALL2, SLC35D3, KCNK17, PRKG2, FAM221A, OPTC, DEFB132, ASB14, ZNF552, GCA, MEIOC, RNF39, CRISP1, LOC100130458, PYGO2, MKNK1, LOC100507634, VSIG1, STKLD1, CATSPERZ, LOC285423, LOC647323, STAG2, MC4R,
PAPOLG, MYO3A, CCNG1, TUBB4A, CSNK1A1P1, SYT16, ATM, DARS2, C1orf162, ITIH2, LTA4H, PLCG2, GDF10, GFM2, MAS1, CLCA4, ARF2P, DHRS13, ATE1, TCF24, HDX, CYP8B1, LOC400655, ARX, TYSND1,
CYP2C9, NCSTN, DRC3, KRT6B, GYPB, KLK6, PAH, ITSN2, ALAS1, LINC00488, MAGEE2, EPCIP-AS1, PCDH19, UBAP2L, TRMT2B, LOC339685, ATP5F1C, PIP5K1A, NDE1, PMF1, ARL15, LOC388942, SUSD5, G6PC1, RTKN2,
RBM11, SULT1A1, TSPYL5, LOC100128164, IL20RA, N4BP2L1, CDKN1B, SPTAN1, IRF2BP1, SERPIND1, PM20D1, METTL21EP, MIR31HG, LOC100505474, F11R, CEACAM5, NOL4L, RIMS3, MIR646HG, MAML2, SYN2, ZNF252P-AS1, C6, SLC11A2, PTPN9,
TMEM18, LOC100506895, C20orf202, LINC00520, FIZ1, KRT6A, UBE2Q1, TMC8, AGBL5, ANAPC16, CELF5, USP43, ATL2, NEUROD1, LAX1, GNPAT, RPS11, TSACC, GOT1, FZD3, SLC10A2, BAG1, PFDN5, ZNF385A, HPGD,
SYTL5, CHODL, DCAF8, GCM2, CYP3A5, ITGB6, SEL1L3, PSMB4, ZC3H3, GABRA2, CNNM3, SIGLEC5, GOLPH3L, TLCD4, RASSF10, CFAP276, LINC01465, TBX19, LIPT1, CHRNB4, FDCSP, VWA8, VANGL2, TMPRSS11B, UBE2D4,
FMO5, LYRM4, COPZ1, PCBD1, CACNG5, IQGAP2, VAMP8, LGALS4, KIAA1549, OR2F2, KCNN1, FRRS1L, C2CD4A, TRIM26, ZC2HC1C, ACTN2, ARHGAP28, TLR4, ADA2, WBP2, HHAT, EFHB, STRN4, TSPAN33, LOC100128554,
LOC440981, GFPT1, CPT2, TRIM52, SLC7A2, CD247, ARL5B, ITPR2, LOC283856, TMEM156, GLYATL2, ZKSCAN4, CRB1, ANGPTL1, DYNC2LI1, REPIN1, LOC100049716, RPL39L, PTER, SUSD3, MKNK2, CORO6, GTF2I, CATSPERE, MS4A1,
TTC12, STK38, ERCC6, SLC3A1, ZNF687, TXLNGY, SLC46A1, MYL5, CCDC87, FLJ31104, UBE2NL, TRPC6, H2AC15, PLEKHA8P1, WDR64, ARHGEF38, GPR15, CHN2, CORIN, CNR2, LOC285692

Gene set: LN443
Human glioblastoma cell line. (BRENDA Tissue and Enzyme Source Ontology, BTO_0004449)
